GO term: UDP-glycosyltransferase activity
Species: Escherichia coli K-12
Database: Gene Ontology annotations
Description: Catalysis of the transfer of a glycosyl group from a UDP-sugar to a small hydrophobic molecule.
Identifier: GO:0008194
Parent terms: is a glycosyltransferase activity
Child terms with annotated genes: acetylglucosaminyltransferase activity (2); lipid-A-disaccharide synthase activity (1); glucuronosyltransferase activity (2); UDP-galactosyltransferase activity (5); UDP-glucosyltransferase activity (6); lipopolysaccharide N-acetylmannosaminouronosyltransferase activity (1)
Aspect: molecular function
Evidence codes: IEA electronic annotation

Genes annotated directly (1):
- wbbI (beta-1,6-galactofuranosyltransferase WbbI): enables, IEA

Further genes annotated to more specific terms (14):
pgaC, waaG, rffM, otsA, glgA, waaH, lpxB, wcaC, waaO, waaJ, bcsA, waaB, murG, wcaA
